# positive regulation of interleukin-2 production

Organism: Homo sapiens
Source: Gene Ontology annotations
Aspect: biological process
Evidence codes: IDA direct assay; IEA electronic annotation; IMP mutant phenotype; ISS sequence or structural similarity; NAS non-traceable author statement

Any process that activates or increases the frequency, rate, or extent of interleukin-2 production.

Genes annotated directly (40):
- ANXA1 (annexin A1): involved in, IDA PMID:17008549
- CARD11 (caspase recruitment domain family member 11): involved in, IMP PMID:12154360; IEA
- CCR2 (C-C motif chemokine receptor 2): involved in, ISS; IEA
- CD28 (CD28 molecule): involved in, IDA PMID:3875683
- CD4 (CD4 molecule): involved in, NAS PMID:1901411
- CD80 (CD80 molecule): involved in, NAS PMID:9915850
- CD86 (CD86 molecule): involved in, NAS PMID:9915850
- CLEC7A (C-type lectin domain containing 7A): involved in, IDA (occurs in dendritic cell) PMID:19358895; ISS (occurs in dendritic cell; part of cell activation; part of response to yeast); IEA
- DEFB124 (defensin beta 124): involved in, IDA PMID:24955228
- GLMN (glomulin): acts upstream of or within, IDA PMID:12604780 | involved in, IMP PMID:12604780
- IL1A (interleukin 1 alpha): acts upstream of, ISS (occurs in colon) PMID:31172560 | involved in, IMP PMID:2989698
- IL1B (interleukin 1 beta): involved in, IMP PMID:2989698
- IRF4 (interferon regulatory factor 4): involved in, IDA PMID:12374808
- MALT1 (MALT1 paracaspase): involved in, IMP PMID:15125833
- MAP3K7 (mitogen-activated protein kinase kinase kinase 7): involved in, IMP PMID:15125833
- PDE4B (phosphodiesterase 4B): involved in, IMP (occurs in T cell; happens during T cell receptor signaling pathway) PMID:17404263
- PDE4D (phosphodiesterase 4D): involved in, IMP (occurs in T cell; happens during T cell receptor signaling pathway) PMID:17404263
- PLCG2 (phospholipase C gamma 2): involved in, ISS (occurs in dendritic cell; part of cell activation; part of response to lectin); IEA
- PNP (purine nucleoside phosphorylase): involved in, IMP PMID:16930574
- PRKD2 (protein kinase D2): involved in, ISS; IEA
- PSMA1 (proteasome 20S subunit alpha 1): involved in, NAS PMID:30104634
- PSMA2 (proteasome 20S subunit alpha 2): involved in, NAS PMID:30104634
- PSMA3 (proteasome 20S subunit alpha 3): involved in, NAS PMID:30104634
- PSMA4 (proteasome 20S subunit alpha 4): involved in, NAS PMID:30104634
- PSMA5 (proteasome 20S subunit alpha 5): involved in, NAS PMID:30104634
- PSMA6 (proteasome 20S subunit alpha 6): involved in, NAS PMID:30104634
- PSMA7 (proteasome 20S subunit alpha 7): involved in, NAS PMID:30104634
- PSMB1 (proteasome 20S subunit beta 1): involved in, NAS PMID:30104634
- PSMB10 (proteasome 20S subunit beta 10): involved in, NAS PMID:30104634
- PSMB2 (proteasome 20S subunit beta 2): involved in, NAS PMID:30104634
- PSMB3 (proteasome 20S subunit beta 3): involved in, NAS PMID:30104634
- PSMB4 (proteasome 20S subunit beta 4): involved in, NAS PMID:30104634
- PSMB8 (proteasome 20S subunit beta 8): involved in, NAS PMID:30104634
- PSMB9 (proteasome 20S subunit beta 9): involved in, NAS PMID:30104634
- PTPRC (protein tyrosine phosphatase receptor type C): involved in, ISS (occurs in T cell); IEA
- RUNX1 (RUNX family transcription factor 1): involved in, IMP PMID:17377532
- SPTBN1 (spectrin beta, non-erythrocytic 1): involved in, IMP (occurs in lymphocyte) PMID:24337748
- STOML2 (stomatin like 2): involved in, ISS; IEA
- TRAF2 (TNF receptor associated factor 2): involved in, IMP PMID:15125833
- TRAF6 (TNF receptor associated factor 6): involved in, IMP PMID:15125833

Complexes and other annotated entities (1):
- 20S immunoproteasome complex: involved in, NAS PMID:30104634

Identifier: GO:0032743
Synonyms: positive regulation of IL-2 production; up regulation of interleukin-2 production; up-regulation of interleukin-2 production; upregulation of interleukin-2 production
Parent terms: is a positive regulation of cytokine production; is a regulation of interleukin-2 production
Regulates: positively regulates interleukin-2 production
